Transcription factor: ZNF710 (zinc finger protein 710)
Species: Homo sapiens
Database: ChEA3 tissue library, pancreas
Content: genes co-expressed with the factor in samples of this tissue

Co-expressed genes (300):
DOT1L, PACS2, DOCK6, MED25, RAB43, PRR12, KLHL25, ABCC10, EPHA1, ZNF219, CACTIN, LZTS2, FBLIM1, KMT2B, CACNB3, NCKAP5L, CARD10, BICRA, PGAP6, KDM4B, PRR5, ZNF282, ARHGEF16, FZR1, CSNK1G2,
DENND4B, TECPR1, SRC, IFT140, ZNF444, RFX1, MGRN1, RTKN, BTBD2, MIER2, TEAD3, DGKQ, PIK3C2B, PIGQ, CASKIN2, CC2D1A, EHMT1, SEMA4C, ZBTB7B, PLEKHG6, ZNF513, CAMSAP3, MED15, PLEKHH1, NBEAL2,
GGA1, CTBP1, TRAF4, CCDC9, ESRP2, AKAP17A, BRF1, RAB40C, STRN4, SIX5, RNF31, CROCC, SLC22A23, REXO1, PICK1, HGS, MAU2, LMBR1L, ZSWIM8, AXIN1, CAPN10, RABEP2, COQ8B, ABHD17A, KMT5C,
MARK2, CCDC120, RGS12, RP5-1187M17.10, PIP5K1C, CRTC1, SPPL2B, MNT, TRIM11, PLEKHG3, ZNF316, RRBP1, RARA, ZNF205, PI4KAP2, CGN, LLGL2, INPP5E, MAP2K7, GGA3, LPAR2, CDC42BPG, CTDSP1, PFKL, MIGA2,
MROH1, THBS3, UBALD1, CASZ1, ZMIZ2, PLXNB1, FBRSL1, CIAO3, SH2B1, CABIN1, SMARCA4, AHDC1, TSNARE1, MXD4, FAAP100, RNPEPL1, SH2D3A, ZSWIM4, OBSL1, SPHK2, GRAMD1A, ERF, SIDT2, SNX33, TPRN,
ATN1, DMWD, NAA60, KIAA0930, MAN2C1, SIN3B, KALRN, CNKSR1, FBXL19, MAP3K11, MAN2B1, CICP14, PRKD2, XAB2, MIDN, CLASRP, STXBP2, TBC1D10B, SH3GLB2, EGLN2, GDPD5, DNAH1, EME2, ULK1, NELFA,
ATXN7L3, GRK2, RGL2, DNASE1, SF3A2, CEP170B, TP53I11, INAVA, SBF1, CIC, LZTR1, POLRMT, PPP1R12C, E4F1, SNAPC4, MTA1, ARFGAP1, WASH2P, DNM2, ZFPM1, ZBTB48, AGAP3, ACAP3, AP3D1, ANAPC2,
JMJD7-PLA2G4B, LDB1, PHRF1, TMEM198B, TOP3B, TEPSIN, RAB11FIP3, WDR24, FAM193B, TRIOBP, INPPL1, INTS11, LRP1, RFNG, PLEKHH3, FHIP2B, RHOB, CNOT12, BRAT1, ZNF213, POLM, PLXNA3, PTOV1, EPN1, TMEM259,
SLC25A29, MAPK8IP3, DCAF15, LRCH4, CAPN15, KATNIP, SLC12A4, HDAC7, TRABD, NYNRIN, MINK1, ELMO3, STK11, WDR90, DUS1L, TUBGCP6, RHOT2, ZNF646, RP11-274B21.3, FBRS, CLUHP3, FHIP1B, TMEM94, KLC4, SIGIRR,
SCART1, PPIL2, LMTK3, HDAC10, TRAPPC14, ATG2A, DMPK, DRC4, ANO8, CHFR, DAPK3, WASH6P, MBD3, DDX51, AP5Z1, SGSM3, ZACN, NEIL1, ZNF276, MED24, TMC6, FGFR4, PCSK7, EML3, RP11-206L10.2,
STAT6, ZGPAT, ZBTB17, ZNF335, DHX34, PHETA1, SHC2, ZNF526, MIB2, HID1, AKAP13, FBXO46, MOV10, SHANK2, DCAF5, PLEKHA7, ZNF768, SH3BP2, MYO9B, JUP, ANKMY1, ITPKC, SLC49A3, WDR81, LAMB2,
ZNF500, PRSS22, MPST, DVL3, IGSF9, EPS8L2, XYLT2, RNF44, LIME1, BRD3, PRSS8, RGS3, SLC12A9, RBM10, ARHGAP39, TESK1, ZNF707, SYMPK, SLC38A7, PPP6R2, SOX13, CDK18, USP20, DGKZ, ARRDC1
